cytoskeleton-nuclear membrane anchor activity (GO:0140444)
Homo sapiens, miEAA, GO Annotations indirect mature

microRNAs (55):
hsa-let-7b-5p, hsa-miR-1-3p, hsa-miR-103a-3p, hsa-miR-107, hsa-miR-1226-3p, hsa-miR-124-3p, hsa-miR-130a-3p, hsa-miR-130b-3p, hsa-miR-132-3p, hsa-miR-148b-3p, hsa-miR-155-5p, hsa-miR-15a-5p, hsa-miR-15b-5p, hsa-miR-16-5p, hsa-miR-18a-3p, hsa-miR-193b-3p, hsa-miR-195-5p, hsa-miR-21-5p, hsa-miR-222-3p, hsa-miR-26b-5p, hsa-miR-27a-3p, hsa-miR-301a-3p, hsa-miR-301b-3p, hsa-miR-30c-5p, hsa-miR-328-3p,
hsa-miR-335-5p, hsa-miR-34a-5p, hsa-miR-3660, hsa-miR-3666, hsa-miR-376a-5p, hsa-miR-3944-5p, hsa-miR-4286, hsa-miR-4295, hsa-miR-4310, hsa-miR-4433a-3p, hsa-miR-4504, hsa-miR-454-3p, hsa-miR-4671-3p, hsa-miR-4768-3p, hsa-miR-4778-3p, hsa-miR-484, hsa-miR-485-5p, hsa-miR-542-3p, hsa-miR-543, hsa-miR-548b-3p, hsa-miR-5581-3p, hsa-miR-665, hsa-miR-6777-3p, hsa-miR-6808-3p, hsa-miR-6840-3p,
hsa-miR-6872-3p, hsa-miR-7106-3p, hsa-miR-7157-5p, hsa-miR-758-3p, hsa-miR-9-5p
